Organism: Homo sapiens
Source: Enrichr library Rummagene transcription factors
Set type: gene sets mined from supplementary tables of open-access papers
Resource: https://rummagene.com/

Genes (40):
- COL1A1 (collagen type I alpha 1 chain)
- GOSR2 (golgi SNAP receptor complex member 2)
- FKBP10 (FKBP prolyl isomerase 10)
- FLCN (folliculin)
- MCPH1 (microcephalin 1)
- TNPO3 (transportin 3)
- SLC46A1 (solute carrier family 46 member 1)
- GFAP (glial fibrillary acidic protein)
- NAGLU (N-acetyl-alpha-glucosaminidase)
- STAT5B (signal transducer and activator of transcription 5B)
- MYO15A (myosin XVA)
- GRN (granulin precursor)
- MAPT (microtubule associated protein tau)
- CCL2 (C-C motif chemokine ligand 2)
- DYNC2I1 (dynein 2 intermediate chain 1)
- COX10 (cytochrome c oxidase assembly factor heme A:farnesyltransferase COX10)
- RAI1 (retinoic acid induced 1)
- ACOX1 (acyl-CoA oxidase 1)
- SLC4A1 (solute carrier family 4 member 1 (Diego blood group))
- XYLT2 (xylosyltransferase 2)
- RAD51D (RAD51 paralog D)
- DNAJB6 (DnaJ heat shock protein family (Hsp40) member B6)
- COG1 (component of oligomeric golgi complex 1)
- KCNH2 (potassium voltage-gated channel subfamily H member 2)
- SGCA (sarcoglycan alpha)
- TCAP (titin-cap)
- TRIM24 (tripartite motif containing 24)
- ALDH3A2 (aldehyde dehydrogenase 3 family member A2)
- TNFRSF13B (TNF receptor superfamily member 13B)
- LMBR1 (limb development membrane protein 1)
- SCN4A (sodium voltage-gated channel alpha subunit 4)
- PIK3R5 (phosphoinositide-3-kinase regulatory subunit 5)
- COASY (Coenzyme A synthase)
- HNF1B (HNF1 homeobox B)
- BRIP1 (BRCA1 interacting DNA helicase 1)
- CLCN1 (chloride voltage-gated channel 1)
- HOXB1 (homeobox B1)
- PHB1 (prohibitin 1)
- NAGS (N-acetylglutamate synthase)
- BRAF (B-Raf proto-oncogene, serine/threonine kinase)

Set: PMC6263041-12883 2018 1199 MOESM3 ESM.xlsx-Sheet1-TP53 TP53
Study: PMC6263041
